optic papillitis
Rattus norvegicus, Rat Genome Database disease ontology annotations

An optic neuritis that is characterized by hyperemia, blurring of the disk margins, microhemorrhages, blind spot enlargement, and engorgement of retinal veins resulting in swelling around the optic disc.

Identifier: DOID:10175
Synonyms: papillitis
Parent terms: is a optic neuritis; is a papilledema
Evidence codes: ISO sequence orthology

Genes annotated directly (8):
- C3 (complement C3): ISO from ClinVar PMID:25741868
- Camk2d (calcium/calmodulin-dependent protein kinase II delta): ISO from ClinVar PMID:25741868
- Hnf4a (hepatocyte nuclear factor 4, alpha): ISO from ClinVar PMID:18356407
- Nlrp3 (NLR family, pyrin domain containing 3): ISO from ClinVar PMID:11992256
- Pten (phosphatase and tensin homolog): ISO from ClinVar PMID:10866302
- Ptpn11 (protein tyrosine phosphatase, non-receptor type 11): ISO from ClinVar PMID:11704759
- Pus7 (pseudouridine synthase 7): ISO from ClinVar PMID:25741868
- Tmem208 (transmembrane protein 208): ISO from ClinVar PMID:25741868
